abnormal long-term spatial reference memory
Mus musculus, Mouse Genome Informatics, Mammalian Phenotype annotations of single-gene genotypes

anomaly in long-term memory for spatial location information that is consolidated over hours and days after training or an encounter at that location

Identifier: MP:0008432
Synonyms: abnormal long-term SRM
Parent terms: is a abnormal spatial reference memory

Genes whose perturbation gives this phenotype (40):
- Nexmif (neurite extension and migration factor): Nexmif<tm1(KOMP)Wtsi>/Y PMID:31704787
- Sipa1l2 (signal-induced proliferation-associated 1 like 2): Sipa1l2<tm1Mrkr>/Sipa1l2<tm1Mrkr> PMID:31784514
- Dgkb (diacylglycerol kinase, beta): Dgkb<Tn(sb-lacZ,GFP)IR3.PV122Jtak>/Dgkb<Tn(sb-lacZ,GFP)IR3.PV122Jtak> PMID:20657643
- Tmem35a (transmembrane protein 35A): Tmem35a<tm1.1(KOMP)Vlcg>/Y PMID:27170659
- Tnf (tumor necrosis factor): Tnf<tm1Ljo>/Tnf<tm1Ljo> PMID:10411942
- Scn1a (sodium channel, voltage-gated, type I, alpha): Scn1a<tm1Wac>/Scn1a<+> PMID:22914087
- Vrk3 (vaccinia related kinase 3): Vrk3<Gt(YTA189)Byg>/Vrk3<Gt(YTA189)Byg> PMID:28899869
- Gnb1 (guanine nucleotide binding protein (G protein), beta 1): Gnb1<em1Dgold>/Gnb1<+> PMID:37275776
- Dcaf11 (DDB1 and CUL4 associated factor 11): Dcaf11<tm1d(KOMP)Wtsi>/Dcaf11<tm1d(KOMP)Wtsi> PMID:38301772
- Adcy3 (adenylate cyclase 3): Adcy3<tm1Drs>/Adcy3<tm1Drs> PMID:26868444
- Caskin1 (CASK interacting protein 1): Caskin1<tm1.1Tayk>/Caskin1<tm1.1Tayk> PMID:30359304
- Cacna1b (calcium channel, voltage-dependent, N type, alpha 1B subunit): Cacna1b<tm1Hssh>/Cacna1b<tm1Hssh> PMID:16939638
- Begain (brain-enriched guanylate kinase-associated): Begain<tm1.1Tayk>/Begain<tm1.1Tayk> PMID:38086879
- Pdzd8 (PDZ domain containing 8): Pdzd8<tm1b(EUCOMM)Wtsi>/Pdzd8<tm1b(EUCOMM)Wtsi> PMID:35227461
- Nfix (nuclear factor I/X): Nfix<tm1.1Rmg>/Nfix<+> PMID:30503862
- Ccl3 (C-C motif chemokine ligand 3): Ccl3<tm1Unc>/Ccl3<tm1Unc> PMID:19729478
- Pak3 (p21 (RAC1) activated kinase 3): Pak3<tm1.1Rpo>/Y PMID:31943058
- Tafa5 (TAFA chemokine like family member 5): Tafa5<em1Yw>/Tafa5<em1Yw> PMID:32317715
- Discn (DNA damage-induced stem cell specific noncoding RNA): Discn<em1Zhgp>/Discn<em1Zhgp> PMID:34552092
- Mtnr1b (melatonin receptor 1B): Mtnr1b<tm1Drw>/Mtnr1b<tm1Drw> PMID:16203090
- Arid1b (AT-rich interaction domain 1B): Arid1b<em1Iha>/Arid1b<+> PMID:28867767
- Crbn (cereblon): Crbn<tm1.2Jjh>/Crbn<tm1.2Jjh> PMID:29459374
- Shank1 (SH3 and multiple ankyrin repeat domains 1): Shank1<tm1Shng>/Shank1<tm1Shng> PMID:18272690
- Gria1 (glutamate receptor, ionotropic, AMPA1 (alpha 1)): Gria1<tm1Rlh>/Gria1<tm1Rlh> PMID:12628184
- Homer1 (homer scaffolding protein 1): Homer1<tm1Kino>/Homer1<tm1Kino> PMID:19265511
- Grn (granulin): Grn<tm1.1Hiok>/Grn<+> PMID:29382817
- Rasgrf1 (RAS protein-specific guanine nucleotide-releasing factor 1): Rasgrf1<tm1Kln>/Rasgrf1<tm1Kln> PMID:9384379
- Dyrk1a (dual-specificity tyrosine phosphorylation regulated kinase 1a): Dyrk1a<em1Kzy>/Dyrk1a<+> PMID:29223763
- Ntan1 (N-terminal Asn amidase): Ntan1<tm1Avar>/Ntan1<tm1Avar> PMID:10805755
- Ddhd2 (DDHD domain containing 2): Ddhd2<tm1Crv>/Ddhd2<tm1Crv> PMID:25267624
- Idua (iduronidase, alpha-L): Idua<tm1Clk>/Idua<tm1Clk> PMID:18022143
- Srr (serine racemase): Srr<rgsc1872>/Srr<rgsc1872> PMID:19483194; Srr<tm1.2Jtc>/Srr<tm1.2Jtc> PMID:19065142
- Gabbr2 (gamma-aminobutyric acid type B receptor subunit 2): Gabbr2<tm1.1Stmo>/Gabbr2<tm1.1Stmo> PMID:24431439
- Tcf4 (transcription factor 4): Tcf4<tm1Zhu>/Tcf4<+> PMID:27568567
- Avpr1a (arginine vasopressin receptor 1A): Avpr1a<tm1Gzt>/Avpr1a<tm1Gzt> PMID:15036628
- Asic1 (acid-sensing ion channel 1): Asic1<tm1Wsh>/Asic1<tm1Wsh> PMID:11988176
- Tlr3 (toll-like receptor 3): Tlr3<tm1Flv>/Tlr3<tm1Flv> PMID:20713712
- Ccr5 (C-C motif chemokine receptor 5): Ccr5<tm1Kuz>/Ccr5<tm1Kuz> PMID:19729478
- Kptn (kaptin): Kptn<tm1a(EUCOMM)Wtsi>/Kptn<tm1a(EUCOMM)Wtsi> PMID:37437211
- Jade2 (jade family PHD finger 2): Jade2<em1Cya>/Jade2<em1Cya> PMID:36008159
